# bleeding diathesis due to thromboxane A2 receptor variants

Organism: Homo sapiens
Source: GenCC gene-disease validity submissions

Genes (1):
- TBXA2R (thromboxane A2 receptor): supportive (autosomal dominant, Orphanet) PMID:31389738

Identifier: MONDO:0800446
